Organism: Rattus norvegicus
Source: Rat Genome Database disease ontology annotations
Evidence codes: ISO sequence orthology

Genes annotated directly (1):
- Rnf113a1 (ring finger protein 113A1): ISO from OMIM; ISO from ClinVar PMID:25741868

Disease: nonphotosensitive trichothiodystrophy 5
A nonphotosensitive trichothiodystrophy characterized by sparse and brittle hair, facial dysmorphism, global developmental delays, growth deficiency, hypogonadism, and structural brain abnormalities that has material basis in hemizygous mutation in the RNF113A gene on chromosome Xq24.
Identifier: DOID:0111868
Synonyms: RNF113A-RELATED CONDITION; TTD5
Parent terms: is a X-linked dominant disease; is a nonphotosensitive trichothiodystrophy
